# BARASERTIB

Organism: Homo sapiens
Source: Harmonizome dataset DGIdb Drug Targets 2026
Set type: drug
Association: protein-drug associations by data aggregation and curation
Measurement: association by data aggregation

Genes (11):
- SMARCB1 (SWI/SNF related BAF chromatin remodeling complex subunit B1)
- AURKB (aurora kinase B)
- RB1 (RB transcriptional corepressor 1)
- FYN (FYN proto-oncogene, Src family tyrosine kinase)
- AURKA (aurora kinase A)
- LCK (LCK proto-oncogene, Src family tyrosine kinase)
- PDGFRA (platelet derived growth factor receptor alpha)
- RET (ret proto-oncogene)
- PDGFRB (platelet derived growth factor receptor beta)
- KIT (KIT proto-oncogene, receptor tyrosine kinase)
- KDR (kinase insert domain receptor)

Link: https://dgidb.org/results?searchType=drug&searchTerms=BARASERTIB
